Organism: Homo sapiens
Source: ChEA3 tissue library, other lower GI
Content: genes co-expressed with the factor in samples of this tissue

Co-expressed genes (300):
CCDC125, ZNF611, HNRNPA1P54, KLRD1, ZNF26, PPP1R9A, ZNF562, RPS6KA5, MPV17L, ZNF471, TEC, CTAGE9, HELB, ANKRD36, GSTO2, ATXN3, ANKRD36C, RHEX, TMEM154, FAM228B, INTU, BAZ2B, USP8, EXPH5, ZNF652,
CNKSR3, MYLK3, POU5F2, ALG11, CCDC122, CHD6, SLFN12L, LRRTM2, ZNF528, INTS6, RPAP2, PATJ, DNAH11, KCNB1, ZNF121, BDP1, SPICE1, CHD7, NOPCHAP1, TLR5, SPATA6L, PPFIBP1, TPD52L1, ALDH6A1, MTO1,
KYNU, TFPI, ZNF552, GCNT2, TEX9, BEST1, ERVW-1, CCDC30, ASTN2, ZNF431, SFXN2, SPTLC3, FSIP2, RBM39, PGBD4, GOLGA2P5, BOD1L1, ODF2L, ALPK1, SSTR2, XRCC2, MIPOL1, ZNF264, TBC1D32, PRB3,
FRK, SRGAP3, MDM4, KDM5A, ESYT3, FRMD4B, TOGARAM2, ZNF320, PLCB1, SLC25A48, ARHGEF35, CFLAR, AKAP9, SLC22A25, INO80C, ZNF880, ZNF544, ACP6, C4BPB, FAM221A, MPP4, PCLO, HERC4, TTC7B, GK5,
AP000769.1, RDH16, ZNF891, SCAPER, SHTN1, HOMER2, ADAMTSL3, SHPRH, FAM177A1, STK33, SERPINA10, CYB5R5, INSYN2A, PCCA, RASEF, LCLAT1, CRPPA, CFAP69, SCYL3, RP11-176H8.1, ZNF480, ZNF268, ZNF765, FGF13, CCDC90B,
CCDC171, STAU2, ZNF844, ENTPD3, MECOM, AMN1, ZNF670-ZNF695, ZNF442, FAM241A, GLB1L3, ZNF250, SLC35E3, TESMIN, MCPH1, GADL1, C8orf34, MMS22L, SMAD2, GDAP2, ASB3, RCC2P6, ADAM32, PGBD2, CHD2, LINC02210,
FBXL20, ZNF546, SCGB1D2, ZNF283, ARHGAP15, SORBS2, CMYA5, PRKX, ST3GAL6, FAAH2, QTRT2, HOOK3, AL023806.1, RANBP17, EPC1, WHAMMP3, CSMD3, CTD-2554C21.2, SMG1P5, JHY, ZNF483, ICA1, NPFFR1, NEDD4, AP002962.1,
MAB21L3, RP11-307A17.2, TTC34, ZNF559, ZMYND8, GIGYF2, EFHC1, CTCFL, SCAI, MTRNR2L4, MTRNR2L12, PDE6A, DPH6, MTRNR2L1, POU5F1, RP11-619A10.1, AGO3, FYB2, AP3B2, FGD4, PDCD6IPP2, MKRN5P, ZNF774, EXOSC6, CNTRL,
RLIMP1, ANKLE1, FAM47E, PDLIM1P4, RALGAPA1P1, RP11-124L9.2, POU5F1B, KIR3DX1, MAGI1, SZT2, CLN5, EFCAB12, CACNA1A, DNAH7, ABCG1, USF3, SLC60A2, CECR2, ZNF506, KIAA1328, AC008072.1, CCDC169, ZNF333, MBD5, ATP6V1H,
ACTR3C, ANKUB1, GVQW1, KCTD4, CASP8, EDRF1, APOL4, SANBR, ZNF419, FBXO15, GALR1, ST8SIA1, NOTCH2NLA, FBXL2, KCNC4, EYS, MPPED2, VPS13C, THADA, UPK1B, ANKRD12, SRD5A1, SFT2D2, RNASET2, EFCAB6,
DBT, MAP7, GOLGB1, SYNE2, SERAC1, COA1, ZNF493, UNC80, OLA1P3, WDPCP, AFG2A, SENP5, MTHFD2L, OTUD7B, KIAA2012, RP11-102M11.1, MEGF11, ZNF808, NEK1, FSBP, MTRFR, GRHL2, DNAJC15, EFCAB5, CFAP221,
DGLUCY, RP11-10O17.1, LHFPL5, SPATA17, EPPIN, RNF115, KIAA1958, ZFP42, AK7, ITK, CYP46A1, KAT7, CCDC144BP, TUT7, RP11-393I2.2, ZNF675, REL, ZNF292, IRGQ, RP11-455G16.1, RP11-274J7.3, RP11-972L6.2, KPNA5, MMP26, FXYD4

Transcription factor: ZNF814 (zinc finger protein 814)
